Compound: Methacholine chloride
Species: Homo sapiens
Database: DSigDB
Evidence: PubChem bioassay activity

Targets (12):
- CFTR (CF transmembrane conductance regulator)
- CHRM1 (cholinergic receptor muscarinic 1)
- CHRM4 (cholinergic receptor muscarinic 4)
- CHRM5 (cholinergic receptor muscarinic 5)
- DRD1 (dopamine receptor D1)
- DRD5 (dopamine receptor D5)
- GALR3 (galanin receptor 3): IC50 7.365 uM
- IL1B (interleukin 1 beta)
- MCOLN3 (mucolipin TRP cation channel 3)
- MRGPRX1 (MAS related GPR family member X1)
- NFE2L2 (NFE2 like bZIP transcription factor 2): Potency 0.4611 uM
- NPY1R (neuropeptide Y receptor Y1)
